cytoplasmic side of dendritic spine plasma membrane
Rattus norvegicus, Gene Ontology annotations

The leaflet of the plasma membrane in the dendritic spine region that faces the cytoplasm, including any protein embedded in, attached to, or peripherally associated with it.

Identifier: GO:1990780
Parent terms: is a cytoplasmic side of plasma membrane; part of dendritic spine membrane
Aspect: cellular component
Evidence codes: IDA direct assay

Genes annotated directly (1):
- Ppp1r9b (protein phosphatase 1, regulatory subunit 9B): located in, IDA PMID:9275233
